# TRAF1

Organism: Homo sapiens
Source: Harmonizome dataset Pathway Commons Protein-Protein Interactions
Set type: interacting protein
Association: protein-protein associations from low-throughput or high-throughput protein-protein interaction data
Measurement: association by data aggregation

TNF receptor-associated factor 1. The protein encoded by this gene is a member of the TNF receptor (TNFR) associated factor (TRAF) protein family. TRAF proteins associate with, and mediate the signal transduction from various receptors of the TNFR superfamily. This protein and TRAF2 form a heterodimeric complex, which is required for TNF-alpha-mediated activation of MAPK8/JNK and NF-kappaB. The protein complex formed by this protein and TRAF2 also interacts with inhibitor-of-apoptosis proteins (IAPs), and thus mediates the anti-apoptotic signals from TNF receptors. The expression of this protein can be induced by Epstein-Barr virus (EBV). EBV infection membrane protein 1 (LMP1) is found to interact with this and other TRAF proteins; this interaction is thought to link LMP1-mediated B lymphocyte transformation to the signal transduction from TNFR family receptors. Three transcript variants encoding two different isoforms have been found for this gene. [provided by RefSeq, Jul 2010] (NCBI Entrez Gene Database, 7185)

Genes (160):
NT5DC2, UBC, ABHD17A, TUBB, FBXW8, SKIC8, CDC40, CCT6A, GIT2, FADD, TDRD12, NUDT16L1, GAPDH, HSPA9, TNFRSF17, CDKN2A, PPM1G, CFLAR, TP53, USP15, CD27, CCT2, TUBA3C, TNFRSF1A, SKP1,
CASP8, WDR82, TNFRSF9, UBA1, TNFRSF19, DIABLO, TNFRSF8, GRB2, ANP32A, NFATC2IP, CCT4, EDAR, TANK, SFPQ, TNFSF9, NFKBIA, LTBR, CCT5, ADRB2, HNRNPUL1, TNFRSF14, ARNT2, COPS4, NONO, TNFRSF13C,
HSPA1L, PLOD3, APIP, UBB, EEF2, PPIB, TAB1, NFKB1, MAP3K5, TNFRSF11A, TRADD, TNFRSF4, RNF31, TRIM37, CUL9, SH3KBP1, RCN2, USP9X, KIF1A, RPS3, CASP10, ZMYND11, BIRC3, UBR4, PKN1,
SMG7, IKBKG, DCAF7, CD40, RELA, USP7, ACTG1, DGCR6, SRC, HMG20B, UBR5, WDR1, DNAJA1, NAP1L1, RBCK1, CCT8, TCP1, OLA1, RPL5, GFI1B, HIVEP3, TRAF3, TUBB3, NEDD8, TRAIP,
TP53BP1, RIPK1, CASP3, IKBKB, TRAF6, TNFRSF12A, SUMO2, C1QBP, TUBB2A, MDM2, TRAF2, DDX5, TNFRSF18, RELT, CHUK, CCDC8, BIRC2, UBE2O, MAP6, CD40LG, TNFAIP3, UBA52, CCT3, USP28, YWHAG,
RIPK2, TIMM50, HSPA8, TUBB4A, NFKB2, IGHG1, KPNA2, DDX3X, TNFRSF1B, BAG6, YWHAZ, TSPAN10, SMG5, CASP6, BEX3, COLGALT1, HSP90AA1, TSPYL4, PYCR3, MAP2K7, CCT7, MAP3K14, OTUB1, ZNF440, RABGAP1,
SLC25A5, CUL7, RBX1, NGFR, YWHAQ, SPOP, TBK1, TICAM1, BAG2, TRAF3IP2

Link: http://www.ncbi.nlm.nih.gov/gene/7185
